Organism: Homo sapiens
Source: Harmonizome dataset Reactome Pathways
Set type: pathway
Association: protein-pathway associations from curated pathways
Measurement: association by literature curation

Genes (11):
- DCC (DCC netrin 1 receptor)
- MAPK8 (mitogen-activated protein kinase 8)
- NTN1 (netrin 1)
- RAC1 (Rac family small GTPase 1)
- DSCAM (DS cell adhesion molecule)
- MAPK14 (mitogen-activated protein kinase 14)
- DSCAML1 (DS cell adhesion molecule like 1)
- MAPK13 (mitogen-activated protein kinase 13)
- PAK1 (p21 (RAC1) activated kinase 1)
- MAPK12 (mitogen-activated protein kinase 12)
- MAPK11 (mitogen-activated protein kinase 11)

Gene set: DSCAM interactions
Link: http://www.reactome.org/PathwayBrowser/#/R-HSA-376172
